Organism: Homo sapiens
Source: TISSUES (Jensen lab), knowledge channel; confidence from 1 to 5
Aspect: BrendaTissueOBO

Genes annotated directly: confidence 4, UniProtKB-RC (54):
ACAN ADAM17 AHCYL1 ALDH1L2 AQP1 ARL5B ASPN BHLHE40 CALCR CCN2 CD109 CD44 CEP295 CHI3L1 CHI3L2 CILP CLEC3A COL22A1 COL24A1 COL27A1 COL9A2 COL9A3 COMP CRTAC1 CUL4B
CUL9 EPYC FARP1 FEM1C FGFRL1 FN1 GDF5 GREM1 HAPLN1 HSPA5 HTRA1 LUM MATN3 NOS2 PAPSS2 PLD1 SERPINH1 SLC2A1 SLC2A3 SLC2A9 SYVN1 TNC TTC19 UBE2D2 UBE2D3
USP38 ZFP37 ZNF511 ZSCAN30

Term: cartilage
A specialized, fibrous connective tissue, forming most of the temporary skeleton of the embryo, providing a model in which most of the bones develop, and constituting an important part of the growth mechanism of the organism. It exists in several types, the most important of which are hyaline cartilage, elastic cartilage, and fibrocartilage. Also used as a general term to designate a mass of such tissue in a particular site in the body.
Identifier: BTO:0000206
Parent terms: is a connective tissue; part of skeletal system
Child terms with annotated genes: chondrocyte (19); articular cartilage (10)
